Organism: Candidozyma auris
Source: Gene Ontology annotations
Aspect: biological process
Evidence codes: IEA electronic annotation

Genes annotated directly (1):
- MEC1 (protein kinase MEC1): acts upstream of or within, IEA

GO term: meiotic recombination checkpoint signaling
A signaling process that contributes to a meiotic recombination checkpoint, that acts during late prophase I (pachytene) and prevents segregation of homologous chromosomes until recombination is completed, ensuring proper distribution of the genetic material to the gametes.
Identifier: GO:0051598
Synonyms: meiotic recombination checkpoint; pachytene checkpoint; signal transduction involved in meiotic recombination checkpoint
Parent terms: is a meiotic cell cycle checkpoint signaling; is a negative regulation of meiotic nuclear division
